Gene set: lysosome localization (GO:0032418)
Species: Drosophila melanogaster
Database: FlyEnrichr library GO Biological Process GeneRIF
Set type: genes linked to the term through PubMed papers that mention both

Genes (20):
- Atg17 (Autophagy-related 17)
- Hsp22 (Heat shock protein 22)
- cathD (cathepsin D)
- Vha16-1 (Vacuolar H[+] ATPase 16kD subunit 1)
- hook (hook)
- Lerp (lysosomal enzyme receptor protein)
- Rab14 (Rab14)
- Vha13 (Vacuolar H[+] ATPase 13kD subunit)
- Pi3K92E (Phosphatidylinositol 3-kinase 92E)
- Atg1 (Autophagy-related 1)
- Hrs (Hepatocyte growth factor regulated tyrosine kinase substrate)
- Cbl (Cbl proto-oncogene)
- ref(2)P (refractory to sigma P)
- Klp98A (Kinesin-like protein at 98A)
- scrib (scribble)
- N (Notch)
- Mitf (mitf)
- grk (gurken)
- Rbsn-5 (Rabenosyn-5)
- Rab11 (Rab11)
